ZNF575 (zinc finger protein 575)
Homo sapiens, ChEA3, Enrichr query co-occurrence library

Content: the 300 genes that most often appear with the factor in gene lists submitted for enrichment analysis

Co-occurring genes (299):
EGR1 NCOA3 SMIM29 MRTFA HOOK2 VSIG2 BHLHE40 POLR1G FOS GDF15 BCL3 HHAT JUNB ABCB1 LRIG1 AURKB DDR2 PLPPR3 TINAGL1 NAPSA FOSB ETHE1 NFIC SERPINB8 MLF2
DLEC1 CPA4 OSER1 CACNA1A CEBPD PTP4A3 SLC27A1 MYC ITM2C ID3 KLF2 COLEC11 LOXL2 PXDN DUSP6 DUSP12 PKN1 CHD6 PRNP ARID5B CXCL10 PDPK1 NPAS2 DDIT4 GC
LGALS1 AHNAK NR5A1 MELTF JUN MGLL SLC16A3 IER3 PSMA7 ZBTB16 FMO4 NRP1 HYAL1 CITED2 PLEC RUNX1 VDR AHNAK2 TXNIP KCNN4 NFIX PCDHB16 ISG20 RNASE12 KCTD11
SERPINE1 PIGU CEBPB KLF9 IFIT2 CADPS2 CPAMD8 LSP1 COL1A1 RGS18 ADM ARRDC2 HIC1 SYNPO CDKN1A CFH NR4A2 FOSL2 DPYSL2 TRPM2 IER2 CSTB TGFBI NR4A1 S100A6
IGFBP2 NPPC EMP1 KLF6 MRPL41 TNFRSF14 CKB IFI44L ID1 ZFP36 SNAI2 ABLIM3 FOSL1 IL6R GADD45B LMNA CD44 MOCOS TGFBR3 SDSL EMP3 OAF SGK1 BCL6 DEPP1
FANCA PMEPA1 STAT4 RGS2 TOX2 RRAS PRSS23 LGALS3 ADAMTS1 THBS1 DDOST CCN2 PRKCSH IFI44 SEMA3C CXCL12 NT5E IFIT3 CTDSP2 DNPEP ATF3 HECA SPON2 MRPS12 CLEC11A
FGFR1 IL7R ZDHHC8 CCDC85B FAAP20 ARHGAP22 ZBTB7B LTBP2 PTGS2 COL5A1 GBP3 LPAR1 TCEA3 ROBO3 MMP25 FZD2 NFKBIA MEF2C KCNMA1 CELSR1 ANXA1 ITPKA HSPB1 LTBP4 CEBPA
ZFPM1 PRDM1 CFD ZFP36L1 LGALSL DUSP5 ZNF580 LFNG RASD1 IRS1 KLF4 ANAPC2 F13A1 PTGER4 PIGZ GSN TRIB3 COL16A1 AGRN SREBF1 PGF NPRL3 FBXO32 NEURL1 ZNF503
CXXC5 SH3BGRL3 PHGDH MEGF6 LGALS13 SLC1A4 SPTBN4 SSBP4 SMAD3 GAMT IGFBP3 PLAU ADRB2 S100A4 S100A10 GBP2 NFIA FBXO6 FSCN1 PDK4 MYADM SECTM1 NCOR2 VIM MYL9
ZNF428 PLAUR IRF7 TIMP1 SPARC CD68 PIK3R1 NR2F1 NDRG1 UBASH3A SMAD7 NR3C1 CAPN2 NIBAN2 RIN2 NPDC1 CREB3L1 ISG15 MAMSTR CAVIN3 ID2 CDC42EP1 HLX CYBRD1 CHAC1
MAP3K6 SAMD9L LYPD3 TSPAN4 SLC7A5 IRF1 GPX3 RSAD2 CNRIP1 LYST IGFBP6 ANGPTL4 BTG2 CAMK2N1 DHX8 NUPR1 NR1D1 FAM43A MT1X EFNA2 RARA IL1R1 PAG1 HOOK1 IRF2BP1
IRS2 UBA7 TNS3 H2AC6 CBX7 TNFRSF12A NREP ARHGAP42 GASK1B SMPD3 PHLDA1 HSPA2 PLK2 CDC42EP2 CEMIP FBRSL1 PRR7 JUND SP100 EFNA1 CCN1 CDKN2C TNRC18 HOPX
